# cellular response to chemokine (GO:1990869)

Organism: Danio rerio
Source: FishEnrichr library GO Biological Process GeneRIF Predicted zscore
Set type: genes predicted for the term from their co-expression with genes already linked to it

Genes (62):
abrab, aicda, asic1a, atp1a1a.5, avpr1ab, bmp7a, cdx1a, cxcl11.8, cyp11a1.2, cyp19a1a, cyp21a2, egfra, elovl5, fdx1b, fgf23, fosab, gcgrb, gdnfa, hbaa1, hcrt, hnf1ba, hs2st1a, hsp70.3, ifng1r, kcnj13,
kif7, lef1, LOC100149700, lrp2a, ly86, maoa, mboat4, mespba, mtf1, mul2, ndr2, nphs1, nphs2, nr5a1a, pax3b, pax4, pgr, pnrc2, pth1b, pth4, ren, ripply1, rnpc3, scube1, sim1a,
slc12a3, slc26a6l1, slc4a1b, slc4a2a, slc5a12, smad7, sox17, tbx16l, tfpi2, tmem41b, wnt3a, znfl1
